Symphalangism distal
Homo sapiens, Enrichr library Rare Diseases AutoRIF Gene Lists

Set type: genes associated with a disease
Resource: https://amp.pharm.mssm.edu/geneshot/

Genes (94):
WNT4, HBM, SFTPC, EVC, TP63, SFRP2, SOX3, NUBP1, GLI3, LRP5, SEC23B, CHRDL1, INHBA, FMN1, MSX1, ROR2, PRX, ZFHX4, BMP4, FGFR2, PTER, FGFR1, IHH, LRP6, COIL,
FGF4, PTH1R, NOG, HOXC13, SOX2, FGF8, HOXD13, TG, LRP4, SP8, SEM1, GALE, NUMB, WNT1, SPARC, CHSY1, TWIST1, CKAP4, DLX5, SHH, WNT9A, WNT7A, FGFR3, LMX1B, SOST,
GDF5, FBN1, MMUT, FOXP2, PRRX1, SMOC1, SSPN, HOXA13, GLI1, GPI, SOSTDC1, IGFBP1, GLI2, GEM, FGF10, INHA, GREM1, NUBP2, SP6, CDA, MAL, BHLHA9, MSX2, GAS1, PALM,
KRT74, PARD3, SOX9, HARS1, KRT85, LRP10, MEF2C, TNNT3, EPHA7, FAS, MYC, DAO, PRRX2, MBP, BMP2, SOX10, FH, ANAPC10, EN1
